Organism: Homo sapiens
Source: ChEA3 tissue library, colon
Content: genes co-expressed with the factor in samples of this tissue

Co-expressed genes (299):
ZKSCAN5, CCDC126, KIF3A, BLOC1S5, TYW1B, PIGH, SAMD15, ZNF860, KIAA1143, ZNF555, TSNAX, KLHL28, ZNF425, AMN1, FNIP1, USP37, GTPBP10, B3GALNT2, ADAT1, CDC14B, IFT81, ZRANB3, PEX1, HOMER1, NPHP1,
NAPG, AGTPBP1, POT1, ACTR6, ZNF124, NKAPD1, RAB33B, GRHL1, THAP5, TRAPPC6B, RGS9BP, SMIM8, ZNF557, ZNF473, MATCAP2, COG5, POLR3A, TMTC3, TXNDC16, DDX50, SAMD8, INIP, H1-6, FAM220A, MNAT1,
ARL13B, FAM133B, RABGEF1, HSPA4L, LIN7C, NSMCE2, SAMTOR, SUZ12, DUXAP9, IFT88, ABRAXAS1, SAXO2, GUSBP1, IQUB, ZNF17, PARD6B, RBBP5, ZNF77, CEP97, MPHOSPH9, ZNF563, FZD3, CDK7, ZNF286A, ALS2,
NUP43, STEEP1, LCA5, TRIM23, VPS33A, FANCB, CCDC148, TTC5, WDR19, UBE2W, VPS50, RPS4XP14, PALS2, CEP76, FANCM, WDR89, ZNF852, STPG4, SFR1, H2AC25, SLC9A7, CCDC138, RNGTT, SPATA7, SBNO1,
GAPVD1, ZNF138, ZC3H14, CFAP36, ZNF627, PXYLP1, ZNF184, GLCE, KLHL7, CAMLG, MISO1, CLBA1, FNBP1P1, LYRM1, GPR19, NEK4, EIF4E, CEP44, SAR1A, PLEKHA8, LL0XNC01-131B10.2, EML5, RAET1L, TYW1, CEP152,
XKRX, PMS2, RAB3IP, ZNF451, GSTCD, MRPL30, RPLP0P2, GDPD1, TTL, MICU1, GEMIN2, SYAP1, CCDC91, H2BC27P, ZSCAN5A, MFN1, LMBR1, LIN54, NKX2-5, MSX2, RO60, SPAG9, GCLC, LRIF1, LEMD1,
GFM1, RABEP1, IFT22, RPL36AP15, ZNF121, ACTR3B, WDR45BP1, RBM34, PNPLA8, YEATS4, RFC1, LRRC8E, SPTB, METTL6, ZNF543, MINDY2, DSTYK, FER, NUP133, DHX57, SNIP1, RLF, RSL24D1, TTC21B, PLEKHA8P1,
QNG1, RHOT1, AC025335.1, CGB8, STOX1, TRAPPC2, EIF2B2, SEH1L, RPAP3, H4C3, NUP58, WDR76, SLC4A1AP, NDC80, CTD-2192J16.17, CMSS1, CPSF2, ZBTB35, ZSCAN21, E2F6, PTENP1, GPATCH11, OSGIN2, GOLM2, GALK2,
RPL3L, DGCR5, ZNF485, GGPS1, CCDC77, ABCB9, EFR3B, SHQ1, PLLP, RMND1, ZNF714, TFAM, RP11-465B22.3, KRABD2, IFT38, TLL2, ZNF878, ZNF558, SDE2, THEM4, ULBP1, PGM2L1, INTS13, HACD3, ANKRD31,
CDHR3, COA8, TRIM4, EIF1AX, TPD52L1, CCDC87, SP4, UBR1, SRXN1, FBXO33, ADAM17, ARL6IP1, RDH8, AQR, PAFAH1B2, RP11-1378G18.1, TMEM41B, CDC37L1, WDR5B, RP11-114H24.2, ZNF136, CTC-518B2.8, RP11-496I2.5, GATC, TOR1AIP2,
RNF216, USP9X, TRMT5, EEF1A1P9, DNAJC28, CAPZA2, ATP5MF-PTCD1, ELOVL7, RSRC1, HAUS2, WDHD1, KLC3, ZNF286B, MIMS1, ZNF430, RUFY2, SIRT1, WASHC4, DDX52, ACTBL2, RPL17P22, RP11-728K20.1, ZNF510, VMA21, HEATR5A,
LSG1, SENP2, RIMBP3C, ZNF23, SLC25A52, SUPV3L1, KLHL40, CEP128, BAG4, NARS2, ATF2, H4C8, ZBTB41, EEF1A1P4, TNFSF9, PSMC6, CEP57L1, SLC5A3, RNF224, LYRM7, ZNF620, AD000091.3, CASTOR2, NAALADL2

Transcription factor: ZNF277 (zinc finger protein 277)
